Famotidine
Homo sapiens, Harmonizome dataset HMDB Metabolites of Enzymes

A guanidine that has formula C8H15N7O2S3. (Chemical Entities of Biological Interest Ontology, CHEBI_4975)

Link: http://www.hmdb.ca/metabolites/HMDB01919
Set type: metabolite
Association: protein-metabolite associations by manual literature curation
Measurement: association by literature curation

Genes (42):
- GFPT1 (glutamine--fructose-6-phosphate transaminase 1)
- GOT2 (glutamic-oxaloacetic transaminase 2)
- CAD (carbamoyl-phosphate synthetase 2, aspartate transcarbamylase, and dihydroorotase)
- GGT6 (gamma-glutamyltransferase 6)
- PSAT1 (phosphoserine aminotransferase 1)
- GAD1 (glutamate decarboxylase 1)
- GAD2 (glutamate decarboxylase 2)
- EPRS1 (glutamyl-prolyl-tRNA synthetase 1)
- NAGS (N-acetylglutamate synthase)
- GLUL (glutamate-ammonia ligase)
- EARS2 (glutamyl-tRNA synthetase 2, mitochondrial)
- ALDH4A1 (aldehyde dehydrogenase 4 family member A1)
- BCAT1 (branched chain amino acid transaminase 1)
- AASS (aminoadipate-semialdehyde synthase)
- GLUD2 (glutamate dehydrogenase 2)
- FTCD (formimidoyltransferase cyclodeaminase)
- CTPS2 (CTP synthase 2)
- CYP2C19 (cytochrome P450 family 2 subfamily C member 19)
- GPT (glutamic--pyruvic transaminase)
- ALDH18A1 (aldehyde dehydrogenase 18 family member A1)
- ASNS (asparagine synthetase (glutamine-hydrolyzing))
- GCLC (glutamate-cysteine ligase catalytic subunit)
- ABAT (4-aminobutyrate aminotransferase)
- NADSYN1 (NAD synthetase 1)
- GPT2 (glutamic--pyruvic transaminase 2)
- GLUD1 (glutamate dehydrogenase 1)
- GGT7 (gamma-glutamyltransferase 7)
- OAT (ornithine aminotransferase)
- GOT1 (glutamic-oxaloacetic transaminase 1)
- GLS2 (glutaminase 2)
- CTPS1 (CTP synthase 1)
- GGT5 (gamma-glutamyltransferase 5)
- OPLAH (5-oxoprolinase, ATP-hydrolysing)
- FPGS (folylpolyglutamate synthase)
- AADAT (aminoadipate aminotransferase)
- AGXT2 (alanine--glyoxylate aminotransferase 2)
- TAT (tyrosine aminotransferase)
- BCAT2 (branched chain amino acid transaminase 2)
- GFPT2 (glutamine--fructose-6-phosphate transaminase 2)
- GGT1 (gamma-glutamyltransferase 1)
- HRH2 (histamine receptor H2)
- GLS (glutaminase)
